Organism: Homo sapiens
Source: Gene Ontology annotations
Aspect: biological process
Evidence codes: IDA direct assay; IEA electronic annotation; IMP mutant phenotype; ISS sequence or structural similarity

Genes annotated directly (9):
- PEF1 (penta-EF-hand domain containing 1): involved in, IMP PMID:27716508
- NOLC1 (nucleolar and coiled-body phosphoprotein 1): involved in, IMP PMID:26399832
- POLR1B (RNA polymerase I subunit B): involved in, ISS
- KBTBD8 (kelch repeat and BTB domain containing 8): involved in, IMP PMID:26399832; IEA
- TCOF1 (treacle ribosome biogenesis factor 1): involved in, IMP PMID:26399832
- LRP6 (LDL receptor related protein 6): involved in, IDA PMID:11029007
- KLHL12 (kelch like family member 12): involved in, IMP PMID:27716508
- CHRD (chordin): involved in, IEA
- PDCD6 (programmed cell death 6): involved in, IMP PMID:27716508

Further genes annotated to more specific terms (5):
- EDN1 (endothelin 1)
- EDNRA (endothelin receptor type A)
- GSC (goosecoid homeobox)
- SOX9 (SRY-box transcription factor 9)
- WNT8A (Wnt family member 8A)

GO term: neural crest formation
The formation of the specialized region of ectoderm between the neural ectoderm (neural plate) and non-neural ectoderm. The neural crest gives rise to the neural crest cells that migrate away from this region as neural tube formation proceeds.
Identifier: GO:0014029
Parent terms: is a epithelial to mesenchymal transition; is a anatomical structure formation involved in morphogenesis; part of chordate embryonic development
Child terms with annotated genes: neural crest cell fate commitment (5)
